Organism: Xenopus tropicalis
Source: Gene Ontology annotations
Aspect: biological process
Evidence codes: IEA electronic annotation

Genes annotated directly: acts upstream of or within, IEA (5):
- adsl (adenylosuccinate lyase)
- ada (adenosine deaminase)
- ampd2 (adenosine monophosphate deaminase 2)
- ampd3 (adenosine monophosphate deaminase 3)
- ampd1 (adenosine monophosphate deaminase 1)

Further genes annotated to more specific terms (19):
- adk (adenosine kinase)
- adss1 (adenylosuccinate synthase 1)
- adss2 (adenylosuccinate synthase 2)
- aprt (adenine phosphoribosyltransferase)
- aprtl (adenine phosphoribosyltransferase like)
- atic (5-aminoimidazole-4-carboxamide ribonucleotide formyltransferase/IMP cyclohydrolase)
- gart (phosphoribosylglycinamide formyltransferase, phosphoribosylglycinamide synthetase, phosphoribosylaminoimidazole synthetase)
- gmps (guanine monophosphate synthase)
- hprt1 (hypoxanthine phosphoribosyltransferase 1)
- impdh1 (inosine monophosphate dehydrogenase 1)
- impdh2 (IMP (inosine 5'-monophosphate) dehydrogenase 2)
- LOC100145149
- LOC100485140
- LOC116408752
- nudt2 (nudix hydrolase 2)
- paics (phosphoribosylaminoimidazole carboxylase and phosphoribosylaminoimidazolesuccinocarboxamide synthase)
- paics.2 (phosphoribosylaminoimidazole carboxylase, phosphoribosylaminoimidazole succinocarboxamide synthetase, gene 2)
- pfas (phosphoribosylformylglycinamidine synthase)
- ppat (phosphoribosyl pyrophosphate amidotransferase)

GO term: purine ribonucleoside monophosphate biosynthetic process
The chemical reactions and pathways resulting in the formation of purine ribonucleoside monophosphate, a compound consisting of a purine base linked to a ribose sugar esterified with phosphate on the sugar.
Identifier: GO:0009168
Synonyms: purine ribonucleoside monophosphate anabolism; purine ribonucleoside monophosphate biosynthesis; purine ribonucleoside monophosphate formation; purine ribonucleoside monophosphate synthesis
Parent terms: is a purine nucleoside monophosphate biosynthetic process; is a ribonucleoside monophosphate biosynthetic process; is a purine ribonucleoside monophosphate metabolic process
Child terms with annotated genes: AMP biosynthetic process (8); GMP biosynthetic process (4); IMP biosynthetic process (13)
